# angiogenesis involved in wound healing

Organism: Homo sapiens
Source: Harmonizome dataset GO Biological Process Annotations 2015
Set type: biological process

Blood vessel formation when new vessels emerge from the proliferation of pre-existing blood vessels and contribute to the series of events that restore integrity to a damaged tissue, following an injury. (Gene Ontology, GO_0060055)

Genes (10):
- ETS1 (ETS proto-oncogene 1, transcription factor)
- HPSE (heparanase)
- GPX1 (glutathione peroxidase 1)
- PRCP (prolylcarboxypeptidase)
- CD34 (CD34 molecule)
- MCAM (melanoma cell adhesion molecule)
- B4GALT1 (beta-1,4-galactosyltransferase 1)
- ITGB3 (integrin subunit beta 3)
- SRF (serum response factor)
- CX3CL1 (C-X3-C motif chemokine ligand 1)

Link: http://amigo.geneontology.org/amigo/term/GO:0060055
